Set: TG(24:1(15Z)/16:0/24:1(15Z))
Species: Homo sapiens
Database: Harmonizome dataset HMDB Metabolites of Enzymes
Link: http://www.hmdb.ca/metabolites/HMDB51949
Set type: metabolite
Association: protein-metabolite associations by manual literature curation
Measurement: association by literature curation

Genes (34):
MOGAT1, LPL, CPT1A, APOE, PNLIPRP2, MOGAT2, CEL, APOB, PNPLA4, MOGAT3, LIPG, LIPC, DGAT2, APOA4, DGAT1, SLC27A1, MGLL, PNPLA3, LIPE, CD36, APOA1, APOA5, CES1, CPT1B, P4HB,
CETP, APOC3, CPT2, LIPF, LIPA, PNLIP, PLB1, MTTP, PNLIPRP1
